microRNA set: chromatin organization
Species: Homo sapiens
Database: miEAA, miRPathDB GO Biological process mature

microRNAs (84):
hsa-miR-125a-5p hsa-miR-125b-5p hsa-miR-1276 hsa-miR-93-5p hsa-let-7e-5p hsa-miR-6789-5p hsa-miR-30c-5p hsa-miR-424-5p hsa-miR-181a-5p hsa-miR-29a-3p hsa-miR-193b-3p hsa-miR-30e-5p hsa-miR-22-3p hsa-miR-15a-5p hsa-miR-185-5p hsa-miR-27a-3p hsa-miR-760 hsa-miR-100-5p hsa-miR-206 hsa-miR-34a-5p hsa-miR-92a-3p hsa-miR-194-5p hsa-miR-1296-5p hsa-miR-17-5p hsa-miR-153-3p
hsa-miR-212-3p hsa-miR-4723-5p hsa-miR-33a-5p hsa-miR-186-5p hsa-miR-145-5p hsa-miR-195-5p hsa-miR-30d-5p hsa-miR-182-5p hsa-miR-16-5p hsa-let-7g-3p hsa-miR-128-1-5p hsa-miR-484 hsa-miR-342-5p hsa-let-7b-5p hsa-miR-4507 hsa-miR-615-3p hsa-miR-421 hsa-miR-425-3p hsa-miR-138-5p hsa-let-7c-5p hsa-miR-149-5p hsa-miR-29b-3p hsa-miR-30b-5p hsa-miR-218-5p hsa-miR-26a-5p
hsa-miR-200b-3p hsa-miR-664a-3p hsa-miR-101-3p hsa-miR-497-5p hsa-miR-423-3p hsa-miR-15b-5p hsa-miR-6822-3p hsa-let-7a-5p hsa-miR-92b-3p hsa-miR-574-3p hsa-miR-663a hsa-miR-6825-5p hsa-miR-223-3p hsa-miR-3940-5p hsa-miR-877-3p hsa-miR-19b-3p hsa-miR-30a-5p hsa-miR-744-5p hsa-miR-200a-3p hsa-miR-181b-5p hsa-miR-4664-5p hsa-miR-29c-3p hsa-miR-19a-3p hsa-miR-1296-3p hsa-miR-296-3p
hsa-miR-200c-3p hsa-miR-429 hsa-miR-155-5p hsa-miR-505-5p hsa-miR-10b-5p hsa-miR-27b-3p hsa-miR-21-5p hsa-miR-181d-5p hsa-miR-181c-5p
